Module: cytoskeleton/actin (SRF transcription targets) (M145.0)
Species: Homo sapiens
Database: Blood transcription modules (Li and others, 2014)

Genes (16):
- ACTA2 (actin alpha 2, smooth muscle)
- ACTG2 (actin gamma 2, smooth muscle)
- CALD1 (caldesmon 1)
- CAV2 (caveolin 2)
- CAVIN2 (caveolae associated protein 2)
- EPS8 (EGFR pathway substrate 8, signaling adaptor)
- IRAG1 (inositol 1,4,5-triphosphate receptor associated 1)
- MRGPRF (MAS related GPR family member F)
- MYH11 (myosin heavy chain 11)
- MYLK (myosin light chain kinase)
- PALLD (palladin, cytoskeletal associated protein)
- PLN (phospholamban)
- SVIL (supervillin)
- TAGLN (transgelin)
- TPM1 (tropomyosin 1)
- TPM2 (tropomyosin 2)
